# male gamete generation

Organism: Homo sapiens
Source: Gene Ontology annotations
Aspect: biological process
Further genes annotated only to more specific terms: 522
Evidence codes: IEA electronic annotation; ISS sequence or structural similarity

Generation of the male gamete; specialised haploid cells produced by meiosis and along with a female gamete takes part in sexual reproduction.

Genes annotated directly (4):
- ADAMTS16 (ADAM metallopeptidase with thrombospondin type 1 motif 16): involved in, IEA
- HROB (homologous recombination factor with OB-fold): involved in, ISS; IEA
- MCM8 (minichromosome maintenance 8 homologous recombination repair factor): involved in, ISS; IEA
- PRDM9 (PR/SET domain 9): involved in, ISS

Identifier: GO:0048232
Parent terms: is a gamete generation
Child terms with annotated genes: male meiotic nuclear division (44); spermatogenesis (511)
